# amenorrhea

Organism: Rattus norvegicus
Source: Rat Genome Database disease ontology annotations
Evidence codes: ISO sequence orthology

A female reproductive system disease that is characterized by the absence of menstruation.

Genes annotated directly (66):
- Adnp (activity-dependent neuroprotector homeobox): ISO from ClinVar PMID:25741868
- Amfr (autocrine motility factor receptor): ISO from ClinVar PMID:21681106
- Apc (APC regulator of WNT signaling pathway): ISO from ClinVar PMID:21681106
- Ar (androgen receptor): ISO from ClinVar PMID:10458483
- Arid1b (AT-rich interaction domain 1B): ISO from ClinVar PMID:23815551
- Axl (Axl receptor tyrosine kinase): ISO from ClinVar PMID:32870266
- Bmp15 (bone morphogenetic protein 15): ISO from ClinVar PMID:21681106
- Ccdc148 (coiled-coil domain containing 148): ISO from ClinVar PMID:21681106
- Ccser1 (coiled-coil serine-rich protein 1): ISO from ClinVar PMID:21681106
- Cdk13 (cyclin-dependent kinase 13): ISO from ClinVar PMID:21681106
- Chd7 (chromodomain helicase DNA binding protein 7): ISO from ClinVar PMID:16155193
- Cntln (centlein): ISO from ClinVar PMID:21681106
- Cpb2 (carboxypeptidase B2): ISO from CTD PMID:16167916
- Cpeb1 (cytoplasmic polyadenylation element binding protein 1): ISO from ClinVar PMID:21681106
- Cyp17a1 (cytochrome P450, family 17, subfamily a, polypeptide 1): ISO from CTD PMID:18645707
- Cyp19a1 (cytochrome P450, family 19, subfamily a, polypeptide 1): ISO from CTD PMID:8265607
- Dcc (DCC netrin 1 receptor): ISO from ClinVar PMID:32870266
- Dhx37 (DEAH-box helicase 37): ISO from ClinVar PMID:25741868
- Dlc1 (DLC1 Rho GTPase activating protein): ISO from ClinVar PMID:21681106
- Dmrt2 (doublesex and mab-3 related transcription factor 2): ISO from ClinVar PMID:25741868
- Dmxl2 (Dmx-like 2): ISO from ClinVar PMID:25741868
- Dusp22 (dual specificity phosphatase 22): ISO from ClinVar PMID:21681106
- Eri1 (exoribonuclease 1): ISO from ClinVar PMID:21681106
- Fezf1 (Fez family zinc finger 1): ISO from ClinVar PMID:32870266
- Fgfr1 (Fibroblast growth factor receptor 1): ISO from ClinVar PMID:32870266
- Fhit (fragile histidine triad diadenosine triphosphatase): ISO from ClinVar PMID:21681106
- Fshb (follicle stimulating hormone subunit beta): ISO from CTD PMID:8220432; ISO PMID:8220432
- Fshr (follicle stimulating hormone receptor): ISO from ClinVar PMID:25741868
- Gnas (GNAS complex locus): ISO from ClinVar PMID:11784876
- Gnrh1 (gonadotropin releasing hormone 1): ISO from ClinVar PMID:28492532
- Gnrhr (gonadotropin releasing hormone receptor): ISO from ClinVar PMID:10523035
- Gpr37l1 (G protein-coupled receptor 37-like 1): ISO from ClinVar PMID:21681106
- Hoxa11 (homeobox A11): ISO from ClinVar PMID:35253374
- Kdm5b (lysine demethylase 5B): ISO from ClinVar
- Kl (Klotho): ISO from ClinVar PMID:25741868
- Klb (klotho beta): ISO from ClinVar PMID:32870266
- Lhx3 (LIM homeobox 3): ISO from ClinVar PMID:32870266
- Map3k1 (mitogen-activated protein kinase kinase kinase 1): ISO from ClinVar
- Mc4r (melanocortin 4 receptor): ISO from ClinVar PMID:10199800
- Mcm8 (minichromosome maintenance 8 homologous recombination repair factor): ISO from ClinVar PMID:25741868
- Meis1 (Meis homeobox 1): ISO from ClinVar PMID:25741868
- Mthfr (methylenetetrahydrofolate reductase): ISO from ClinVar
- Ncam2 (neural cell adhesion molecule 2): ISO from ClinVar PMID:21681106
- Nckap5 (NCK-associated protein 5): ISO from ClinVar PMID:21681106
- Nr5a1 (nuclear receptor subfamily 5, group A, member 1): ISO from ClinVar PMID:17656604
- Pcsk5 (proprotein convertase subtilisin/kexin type 5): ISO from ClinVar PMID:21681106
- Pklr (pyruvate kinase L/R): ISO from ClinVar PMID:11960989
- Polr3b (RNA polymerase III subunit B): ISO from ClinVar PMID:25339210
- Por (cytochrome p450 oxidoreductase): ISO from CTD PMID:14758361
- Prkaa1 (protein kinase AMP-activated catalytic subunit alpha 1): ISO from ClinVar PMID:21681106
- Prl (prolactin): ISO from CTD PMID:6777091
- Prok2 (prokineticin 2): ISO from ClinVar PMID:32870266
- Prokr2 (prokineticin receptor 2): ISO from ClinVar PMID:17054399
- Rab3gap1 (RAB3 GTPase activating protein catalytic subunit 1): ISO from ClinVar PMID:25741868
- Rab3gap2 (RAB3 GTPase activating non-catalytic protein subunit 2): ISO from ClinVar PMID:28492532
- Rreb1 (ras responsive element binding protein 1): ISO from ClinVar PMID:21681106
- Sema3e (semaphorin 3E): ISO from ClinVar PMID:28492532
- Slc5a5 (solute carrier family 5 member 5): ISO from ClinVar PMID:21681106
- Spry4 (sprouty RTK signaling antagonist 4): ISO from ClinVar PMID:32870266
- Srd5a2 (steroid 5 alpha-reductase 2): ISO from ClinVar PMID:10718838
- Tacr3 (tachykinin receptor 3): ISO from ClinVar PMID:32870266
- Tars2 (threonyl-tRNA synthetase 2, mitochondrial): ISO from ClinVar PMID:25741868
- Twnk (twinkle mtDNA helicase): ISO from ClinVar PMID:25741868
- Vldlr (very low density lipoprotein receptor): ISO from ClinVar PMID:21681106
- Wdr11 (WD repeat domain 11): ISO from ClinVar PMID:32870266
- Xpo1 (exportin 1): ISO from ClinVar PMID:21681106

Further genes annotated to more specific terms (1):
Wnt7a

Identifier: DOID:13938
Synonyms: absence of menstruation; amenia; postpartum amenorrhea; postpartum amenorrheas; primary amenorrhea
Parent terms: is a female reproductive system disease; is a Menstruation Disturbances
Child terms with annotated genes: Schinzel type phocomelia (1)
